Organism: Homo sapiens
Source: miEAA, GO Annotations indirect mature

microRNAs (26):
- hsa-miR-218-5p
- hsa-miR-6751-5p
- hsa-miR-5702
- hsa-miR-29a-3p
- hsa-miR-3912-3p
- hsa-miR-3609
- hsa-miR-6803-5p
- hsa-miR-520h
- hsa-miR-6756-3p
- hsa-miR-4506
- hsa-miR-548ah-5p
- hsa-miR-30c-5p
- hsa-miR-6842-5p
- hsa-miR-520g-3p
- hsa-miR-145-5p
- hsa-miR-3127-3p
- hsa-miR-5682
- hsa-miR-6871-3p
- hsa-miR-6752-5p
- hsa-miR-29b-3p
- hsa-miR-18a-5p
- hsa-miR-29c-3p
- hsa-miR-642a-5p
- hsa-miR-6835-5p
- hsa-miR-7110-5p
- hsa-miR-4477a

microRNA set: positive regulation of lymphocyte chemotaxis (GO:0140131)
